abnormal cell polarity
Drosophila melanogaster, FlyBase phenotype annotations (phenotypic class, or the anatomical structure affected)

Phenotype that is any abnormality in the asymmetric distribution of components within a cell. For example an epithelial cell is 'cell polarity defective' if it lacks the normal asymmetric distribution of proteins or cell components such as junctions or villi along its apical-basal axis.

Identifier: FBcv:0000430
Synonyms: cell polarity defective
Parent terms: is a phenotype
Aspect: phenotypic class

Genes whose perturbation gives this phenotype (94):
- Aatf (Apoptosis antagonizing transcription factor): Aatf<nutmeg-21.3> (germline clone) PMID:23450845; Aatf<nutmeg-29.3> (germline clone) PMID:23450845
- AMPKalpha (AMP-activated protein kinase alpha subunit): AMPKα<1> PMID:22248825
- aos (argos): aos<rlt> PMID:14507782; aos<rlt>; aos<W11> (somatic clone) PMID:14507785; 1 more
- Apc (APC-like): Apc<Q8> (adult stage) PMID:28708826
- aPKC (atypical protein kinase C): aPKC<as4> (adult stage, drug conditional) PMID:30635282; aPKC<as4> (embryonic stage, drug conditional) PMID:30635282; aPKC<k06403> (somatic clone) PMID:12642496; 4 more
- aqz (aaquetzalli): aqz<CB03335> (embryonic stage, recessive) PMID:29942698
- arm (armadillo): arm<2> PMID:21483653; arm<F1α> PMID:21483653
- asl (asterless): asl<3> PMID:20194641
- baz (bazooka): baz<FA50> PMID:20833361; baz<GD21> PMID:20833361; baz<EH171> (somatic clone) PMID:12642496; 3 more
- CAP (CAP): CAP<49e> (embryonic stage) PMID:34323270
- cashew: cashew<20.7> (germline clone) PMID:23450845; cashew<28.5> (germline clone) PMID:23450845; cashew<26.5> (germline clone) PMID:23450845; 1 more
- cbt (cabut): cbt<EP2237E1> (embryonic stage) PMID:16198331
- Cdc42 (Cell division cycle 42): Cdc42<3> PMID:17726059; Cdc42<2> (oogenesis, somatic clone) PMID:33646271
- Cdk1 (Cyclin-dependent kinase 1): Cdk1<as2> (embryonic stage) PMID:38869055; Cdk1<as2> (larval stage, chemical conditional) PMID:38869055
- Chsy (Chondroitin sulfate synthase): Chsy<2> (oogenesis, progressive) PMID:37694610
- cno (canoe): cno<mis1> PMID:14507782
- crb (crumbs): crb<11A22> (embryonic stage) PMID:28219947; crb<11A22> PMID:15556867; crb<8F105> PMID:19567473; 1 more
- CtBP (C-terminal Binding Protein): CtBP<87De-10> (cell autonomous, somatic clone) PMID:18992810
- dachs (dachs): dachs<GC13> PMID:16735478
- dco (discs overgrown): dco<j3B9> (cell autonomous, somatic clone) PMID:16824922
- DCTN1-p150 (Dynactin 1, p150 subunit): DCTN1-p150<1L> PMID:18195099
- Dg (Dystroglycan): Dg<323> (germline clone) PMID:17215867; Dg<323> (germline clone) PMID:19250553
- Dhc64C (Dynein heavy chain 64C): Dhc64C<902> PMID:18195099
- didum (dilute class unconventional myosin): didum<234> (germline clone, oogenesis) PMID:34856125
- dind (diamond): dind<Δ9> (clone of cells, female) PMID:37642208; dind<Δ66> (clone of cells, female) PMID:37642208
- dlg1 (discs large 1): dlg1<A> (oogenesis, somatic clone) PMID:33688074; dlg1<14> (somatic clone) PMID:16753569; dlg1<A40.2> (third instar larval stage) PMID:26840050
- Dlg5 (Discs large 5): Dlg5<Ex13> (oogenesis, somatic clone) PMID:32552730
- ds (dachsous): ds<05142> PMID:16687445; ds<UAO71> PMID:11893338; ds<UAO71> PMID:12176328; 3 more
- dsh (dishevelled): dsh<1> PMID:16824921; dsh<hs.PA> PMID:12015986
- Egfr (Epidermal growth factor receptor): Egfr<t1> PMID:14507782; Egfr<f24> (cell non-autonomous, somatic clone) PMID:16908845
- eve (even skipped): eve<3> (gastrula stage) PMID:15030758
- Exo84 (Exocyst 84): Exo84<Z4840> (embryonic stage 16) PMID:19567473
- fj (four-jointed): fj<d1> (cell non-autonomous, somatic clone) PMID:12176328; fj<N7> (somatic clone) PMID:11893338
- flw (flapwing): flw<FP41> (recessive, somatic clone) PMID:21490061
- frc (fringe connection): frc<RY34> (somatic clone) PMID:16174741; frc<R29> PMID:16174741
- ft (fat): ft<8> (cell non-autonomous, somatic clone) PMID:11893338; ft<G-rv> (cell non-autonomous, somatic clone) PMID:11893338; ft<15> (cell non-autonomous, somatic clone) PMID:12176328; 7 more
- fz (frizzled): fz<hs.sev> PMID:16824922; fz<23> PMID:12015986
- Galphao (G protein alpha subunit o): Gαo<007> (somatic clone) PMID:16617104
- Ggamma1 (G protein gamma subunit 1): Gγ1<N159> PMID:14981094
- Gli (Gliotactin): Gli<dv5> PMID:15501220
- Gug (Grunge): Gug<unspecified> (cell non-autonomous, somatic clone) PMID:11792320; Gug<unspecified> (somatic clone) PMID:11792320
- hyx (hyrax): hyx<HT622> PMID:36223339; hyx<w12-46> PMID:36223339
- Khc (Kinesin heavy chain): Khc<27> PMID:24257625
- kug (kugelei): kug<58D> (somatic clone) PMID:26903538; kug<103C> PMID:26903538
- l(2)gl (lethal (2) giant larvae): l(2)gl<4> (oogenesis, somatic clone) PMID:11731454; l(2)gl<4> (somatic clone) PMID:16753569; l(2)gl<4> (somatic clone - Minute background) PMID:20374622
- Lkb1 (Lkb1 kinase): Lkb1<4A4-2> PMID:22248825; Lkb1<X5> PMID:17486097
- Mbs (Myosin binding subunit): Mbs<T666> (recessive, somatic clone) PMID:21490061; Mbs<T541> (recessive, somatic clone) PMID:21490061; Mbs<T791> (recessive, somatic clone) PMID:21490061
- Msp300 (Muscle-specific protein 300 kDa): Msp300<sz75> (embryonic stage) PMID:34323270
- Myb (Myb oncogene-like): Myb<1> PMID:12834870
- Nct (Nicastrin): Nct<agro> (cell non-autonomous, oogenesis, somatic clone) PMID:11782316
- nmo (nemo): nmo<P1> PMID:14507785
- noix: noix<20.6> (germline clone) PMID:23450845; noix<16.5> (germline clone) PMID:23450845
- not (non-stop): not<1> (oogenesis, somatic clone) PMID:33988679
- nuss: nuss<29.5> (germline clone) PMID:23450845; nuss<43.7> (germline clone) PMID:23450845
- Patj (patj): Patj<Δ7> (somatic clone) PMID:22791898
- Patronin (patronin): Patronin<c9-c5> (larval stage, somatic clone) PMID:30920370
- Pi3K59F (Phosphatidylinositol 3-kinase 59F): Pi3K59F<Δm22> (somatic clone) PMID:29084199
- Pi4KIIIalpha (Phosphatidylinositol 4-kinase III alpha): Pi4KIIIα<Δ123> (germline clone) PMID:24413170
- pins (partner of inscuteable): pins<P62> PMID:14981094; pins<P89> PMID:12526793
- Pis (Phosphatidylinositol synthase): Pis<GB73> PMID:24828534; Pis<FM18> PMID:24828534; Pis<FV4> PMID:24828534; 2 more
- pk (prickle): pk<pk.sev> PMID:12941693; pk<pk-sple-13> PMID:12941693
- ptc (patched): ptc<S2> (oogenesis, somatic clone) PMID:10769240
- Ras64B (Ras oncogene at 64B): Ras64B<V14.Act5C>; Ras64B<V14.Act5C> PMID:12932331
- Ras85D (Ras oncogene at 85D): Ras85D<ΔC40B> (cell autonomous, somatic clone) PMID:16908845; Ras85D<ΔC40B> (cell non-autonomous, somatic clone) PMID:16908845; Ras85D<2F4> PMID:12932331
- ru (roughoid): ru<1> PMID:14507785
- run (runt): run<3> (gastrula stage) PMID:15030758
- S (Star): S<48-5> PMID:14507782; S<05671> PMID:14507785
- sav (salvador): sav<3> (somatic clone) PMID:20432470
- sca (scabrous): sca<1> PMID:14507785
- Scm (Sex comb on midleg): Scm<82-01> (somatic clone) PMID:25772304
- scrib (scribble): scrib<unspecified> (somatic clone) PMID:16258546; scrib<673> (larval stage, recessive) PMID:15611336; scrib<1> (somatic clone) PMID:20432470; 3 more
- sdt (stardust): sdt<XP> (embryonic stage) PMID:28219947
- Sec23 (Secretory 23): Sec23<9G> (late embryonic stage) PMID:20520821
- Sec24CD (Secretory 24CD): Sec24CD<IP> (late embryonic stage) PMID:20520821
- Ser (Serrate): Ser<RX82> PMID:16125166
- sgg (shaggy): sgg<M11> PMID:21483653
- Sgt1 (suppressor-of-G2-allele-of-skp1): Sgt1<s2383> PMID:22248825
- shg (shotgun): shg<R6> PMID:16887833; shg<k03401> (cell non-autonomous, somatic clone) PMID:16887833; shg<2> (cell autonomous, pupal stage, somatic clone) PMID:11818059; 1 more
- sktl (skittles): sktl<M5> (somatic clone) PMID:24768049
- sli (slit): sli<2> (recessive) PMID:16360689
- sn (singed): sn<28> (embryonic stage 15) PMID:19592575
- spen (split ends): spen<poc361> (somatic clone) PMID:15596016; spen<poc231> (somatic clone) PMID:15596016
- sqh (spaghetti squash): sqh<AX3> (germline clone, oogenesis) PMID:34856125
- stan (starry night): stan<E59> (somatic clone) PMID:11893338
- Syx7 (Syntaxin 7): Syx7<1> (somatic clone) PMID:16258546
- Tbcb (Tubulin-binding cofactor B): Tbcb<1> (adult stage, somatic clone) PMID:22855530; Tbcb<1> (adult stage, germline clone) PMID:22855530
- tho2 (tho2): tho2<macadamia-19.2> (germline clone) PMID:23450845; tho2<macadamia-26.3> (germline clone) PMID:23450845; tho2<macadamia-47.1> (germline clone) PMID:23450845; 2 more
- unc-45 (uncoordinated 45): unc-45<4F2-4> (germline clone, oogenesis) PMID:34856125; unc-45<4B4-10> (germline clone, oogenesis) PMID:34856125; unc-45<6C3-11> (germline clone, oogenesis) PMID:34856125
- Vhl (von Hippel-Lindau): Vhl<1> (somatic clone) PMID:20388653
- Vps15 (Vacuolar protein sorting 15): Vps15<5> (somatic clone) PMID:29084199
- Vps25 (Vacuolar protein sorting 25): Vps25<A3> (larval stage, somatic clone) PMID:16256743
- wake (wide awake): wake<Δ> PMID:25088559
- yrt (yurt): yrt<75> (embryonic stage) PMID:30082297; yrt<75> (embryonic stage 13, germline clone) PMID:16950127
- Zif (Zinc-finger protein): Zif<1L15> (somatic clone, third instar larval stage) PMID:30735663
